keratinizing
Homo sapiens, Harmonizome dataset GeneRIF Biological Term Annotations

Set type: biological term
Association: gene-biological term associations from literature-supported statements describing functions of genes
Measurement: association by literature curation

Genes (7):
CDKN2A, PPARG, PTEN, SLC2A1, TERT, TP53, TP63
